Organism: Canis lupus familiaris
Source: Gene Ontology annotations
Aspect: biological process
Evidence codes: IBA biological aspect of ancestor; IEA electronic annotation

Genes annotated directly (8):
- FIGN: involved in, IBA
- FIGNL1 (fidgetin like 1): involved in, IBA
- KATNA1 (katanin catalytic subunit A1): involved in, IEA; IBA
- KATNAL1 (katanin catalytic subunit A1 like 1): involved in, IEA; IBA
- KATNAL2 (katanin catalytic subunit A1 like 2): involved in, IBA; IEA
- KATNB1 (katanin regulatory subunit B1): involved in, IEA
- LZTS2 (leucine zipper tumor suppressor 2): involved in, IEA
- SPAST (spastin): involved in, IBA; IEA

GO term: microtubule severing
The process in which a microtubule is broken down into smaller segments. Severing enzymes remove dimers from the middle of the filament to create new ends, unlike depolymerizing kinesins that use ATP to uncap microtubules at their ends.
Identifier: GO:0051013
Parent terms: is a microtubule cytoskeleton organization
